protopine
Homo sapiens, DSigDB

Evidence: PubChem bioassay activity

Targets (3):
- CYP2C19 (cytochrome P450 family 2 subfamily C member 19): Potency 10.0 uM
- CYP2D6 (cytochrome P450 family 2 subfamily D member 6 (gene/pseudogene)): Potency 0.0501 uM
- CYP1A2 (cytochrome P450 family 1 subfamily A member 2)
